# cel-miR-358.1

Organism: Caenorhabditis elegans
Source: TargetScan Worm 6.2
Method: predicted from conserved seed matches in 3' UTRs; 8mer sites are usually the strongest, then 7mer-m8 and 7mer-A1

Predicted targets with a conserved site (42):
acy-3, C17C3.3, C17E4.10, ceh-31, clec-87, clh-4, col-73, D1086.3, dkc-1, E01G6.2, eea-1, egl-13, F53C11.5, F56C4.4, F56H9.2, farl-11, glb-28, gld-4, hel-1, hmbx-1, K09F6.9, kin-19, lim-9, M110.3, mvb-12,
nspg-10, panl-3, pmp-5, pos-1, R02E12.5, rnr-2, sax-7, sem-5, snap-1, T04C9.1, T05B4.13, T09B4.5, ubc-20, unc-70, Y57G11B.2, Y73F4A.2, ZK622.5
